GO term: stearoyl-CoA 9-desaturase activity
Species: Xenopus laevis
Database: Gene Ontology annotations
Description: Catalysis of the reaction: 2 Fe(II)-[cytochrome b5] + 2 H+ + O2 + octadecanoyl-CoA = (9Z)-octadecenoyl-CoA + 2 Fe(III)-[cytochrome b5] + 2 H2O.
Identifier: GO:0004768
Parent terms: is a acyl-CoA desaturase activity
Aspect: molecular function
Evidence codes: IEA electronic annotation

Genes annotated directly (2):
- scd.S (stearoyl-CoA desaturase (delta-9-desaturase) S homeolog): enables, IEA
- scd.L (stearoyl-CoA desaturase (delta-9-desaturase) L homeolog): enables, IEA
